Witteveen-Kolk syndrome
Homo sapiens, Alliance of Genome Resources disease annotations

An autosomal dominant intellectual developmental disorder characterized by distinctive facial features, microcephaly, short stature, and mildly impaired intellectual development with delayed cognitive and motor development and subtle anomalies on MRI-brain imaging that has material basis in heterozygous mutation in the SIN3A gene on chromosome 15q24.

Identifier: DOID:0070803
Synonyms: SIN3A-RELATED DISORDERS; WITKOS
Parent terms: is a autosomal dominant intellectual developmental disorder
Evidence codes: IAGP association of genotype and phenotype

Associated genes (1):
- SIN3A (SIN3 transcription regulator family member A): implicated, IAGP
